ZNF528 (zinc finger protein 528)
Homo sapiens, ChEA3, ARCHS4 co-expression library

Content: the 300 genes whose expression follows the factor's most closely across public RNA-seq samples

Co-expressed genes (300):
ZNF14, CCDC122, ZNF891, EIF4EBP2P3, LRIT2, INTU, CFAP69, TIGD1, RPAP2, ACOT11, FRK, FAM228B, WTIP, OLA1P3, THAP9, ZNF471, ZNF37A, GPR82, CCDC125, ADAM32, GDAP1, NXNL2, FBXO15, U2AF2, HTN1,
KCNV1, MIPOL1, ZNF37BP, ZSCAN30, FAM221A, TMEM212, ZNF793, HDGF, ASPA, ASB3, ADAMTSL3, ZBTB8B, SHISA9, ABCA9, AGO3, SPTLC3, CLN5, SPATA6L, CCDC144A, WDPCP, MCF2L2, TRAF7, PCDHA4, CCDC169, NPHP3,
GALR1, HCAR1, PRPF19, KCNB1, ZNF667, LRRC59, EFHC1, ZNF439, TCF23, ODF2L, IGFL4, SZRD1, SRSF6, AKR1B15, ASTN2, FSIP2, KIAA1328, ZNF713, ALPK1, ZNF562, EIF5A, RAB35, MPV17L, CA5A, NPFFR1,
TPH2, OR7D2, ZNF626, GADL1, KIR3DX1, EPPIN, LHFPL5, APH1A, SH3YL1, NACC1, ZNF814, MCC, POU5F2, PES1, PKD1L2, TMC2, TKT, INO80C, CYP46A1, ATP9B, MYLK3, TEX9, ZNF445, ZNF670-ZNF695, ZNF300P1,
B4GALNT2, HTRA4, EFCAB6, HELB, CYB5R5, STK33, ZNF519, DELEC1, ZNF8, HNRNPAB, TRIM28, ZNF774, ZDHHC15, HNRNPL, CYSLTR1, PPIP5K2, GTF2IRD2, MAGI2, RPGRIP1L, ZNF605, SLC14A2, TTC7B, ZNF506, PPP5D1P, NELFB,
ACBD7, CCDC30, TMEM182, ZNF264, SSRP1, AP4S1, UNC80, ZNF345, GANAB, GNB2, GPR137C, ZNF382, GSG1, YBX1, VARS1, TSLIG3C, CEP43, ZNF431, ORC4, UPF1, ANKRD20A19P, ATXN7L3, CLUH, TCAF2, PRDM5,
LMNB2, SZT2, PATE4, APOL4, DAZAP1, ZNF320, CARM1, LDHAL6CP, EFCAB12, EIF4G1, TRIM73, MOGS, PCDHGA6, POTEC, F2RL3, TRAPPC3L, RPL8, TOGARAM2, ZNF556, GTF2IP7, USP5, ANKRD36, ZNF598, SLFN12L, TCEANC2,
MRPS17P1, CAPS2, TRMT9B, DDHD1, FAM227A, SFT2D2, KIF6, FGF13, PKM, RPS6KA5, CATSPERG, FAM47E, EYS, ERF, SLC25A16, MBD5, ZNF480, HNRNPA1P54, PPP6R1, CHMP4B, SF3A1, ZNF785, WHAMMP3, ZBTB20, ALYREF,
NPM1P25, PSMD3, HIRA, CFAP54, N4BP2L2, RILPL1, FLII, MORN3, RAB1B, PUS7L, BAG6, YKT6, SLC35E3, IRAK1, SULT1B1, CCDC90B, ADGRD2, ARHGDIA, LRRC57, ZNF787, DYNAP, SLC30A2, ANKRD36BP2, ZNF621, FOXL2NB,
DDX54, CTDNEP1, MAZ, ZNF850, ZNF280D, CFAP221, ATAD3A, PTGR2, ZNF665, KCNE4, PAAF1, PRKCSH, RAB5C, POLN, SART1, ERVW-1, ZNF880, CENPB, ZNF829, LMNB1, ZBTB8A, INCENP, ZFP14, CDKL5, ZNF716,
ISY1-RAB43, ZNF568, TCTN1, EIF3B, TBC1D32, REXO1L1P, PCDHGA8, MGAT4B, CNKSR3, PA2G4, RASEF, EEF2, SCAPER, EPB41L4A, BCAS4, OR11A1, ZNF383, LRRC74B, PGAM1, CACNB2, RNFT2, REV3L, CECR7, PCBP1, EIF4H,
TEX35, SDF4, PEAK1, FCRL5, CA5B, PDZD7, KLF16, EFCAB3, KIAA2012, UBE2M, ZNF99, WDR1, P4HB, NYAP2, CCDC144BP, SMARCD2, HERC2P8, PDCD6IPP2, GSTO2, ATP10B, CSNK1G2, DCDC1, MDM4, XKR9, HERC2P5
